# NFATC2 (nuclear factor of activated T cells 2)

Organism: Homo sapiens
Source: ChEA3, Enrichr query co-occurrence library
Content: the 300 genes that most often appear with the factor in gene lists submitted for enrichment analysis

Co-occurring genes (298):
NCOA3, PXDN, EGR1, FOS, BHLHE40, PLPPR3, RUNX1, PTP4A3, KLF4, ETS1, HHAT, AURKB, MAF, RORA, PMEPA1, DLEC1, PREX1, LRIG1, THBS1, JUN, NFATC1, TNFAIP3, ATF3, HOOK2, SMAD3,
SMIM29, MEF2C, CELSR1, FN1, AHNAK, SGK1, PRDM1, HDAC9, TNS1, ANK1, NR4A1, DUSP6, NR4A2, EGR2, EPAS1, CD44, CDKN1A, TINAGL1, SERPINB8, SULF2, MRTFA, GAS7, NFIA, HIVEP3, ICAM1,
NDRG1, MAFB, TRAF3, ZFHX3, FOXO1, ABCA1, PDPK1, FOSL2, EGR3, MTSS1, CHD6, JUNB, NAV2, TGM2, LEF1, MYC, NR4A3, ZFP36L1, CXCL10, IRF1, RGS2, PKN1, GSN, ITGB2, CCND1,
BCL6, CXCR4, DUSP4, TGFBR2, TGFBI, ITGA6, SERPINE1, CADM1, PRKCB, SOCS3, CXXC1, CACNA1A, DUSP12, BCL2, DPYSL2, KLF6, TCF7L2, ARL4C, PTGS2, IGFBP3, PIK3R1, STAT1, CAMK1D, BTG2, ARID5B,
NCOR2, RASSF2, NELL2, EGFR, DDR2, ABLIM1, FGFR1, CCND2, CHST11, TRIB1, LPAR1, ATP2B4, HOOK1, FOSB, CD74, NOTCH1, PLXNC1, SOX9, PRKCSH, TNS3, TXNIP, DDIT4, ITM2C, PDE4B, VEGFA,
IGFBP5, SORL1, RUNX2, LIF, RUNX3, PRKCH, CELF2, CCN2, HIVEP2, ENC1, DUSP5, VIM, BACH2, ARHGEF3, ELMO1, BCL11B, AUTS2, C3, FLNB, FOXP1, TGFBR3, CCL2, IRF8, COL4A2, TPM1,
ID2, FBXO32, PDE4D, TENT5C, IRS2, FOXO3, PIGU, EFNA2, NIBAN1, SOX5, ATXN1, FYN, SOX4, GADD45B, TGFB2, SYNPO, VCAM1, SERPINE2, GEM, EMP1, PLEC, SMAD7, SLC2A3, TIMP3, PTPRC,
ITGA4, PLPP3, PMAIP1, IQGAP2, STAT3, IKZF1, AFF3, PLXDC2, ZEB2, RASGRP1, COL4A1, NRP1, SLC2A1, PFKFB3, VCAN, PBX1, PTPRJ, NR3C1, ITPKB, TOX4, SH3PXD2A, DST, STAT4, COL5A1, ZBTB16,
KLF5, GSE1, CD36, SORBS1, LOXL2, HMOX1, PAG1, GATD3, LMNA, SYNE1, CITED2, CD82, FLT1, ITGB3, ETS2, SEMA4D, RGS16, ST6GAL1, NTRK2, GATA3, PLAU, CSF1R, LAPTM5, BCL11A, CYFIP2,
TNIK, CD83, CTSS, CSF1, ID3, RASSF5, INPP5D, KCTD12, KLF9, NEDD9, CRIM1, MGLL, ADCY7, CHEK2, NAV1, IGF1R, TCF7, SATB1, BMP2, FLI1, RIPOR2, DHRS3, INPP4B, TNFRSF1B, DUSP10,
CCN1, BCL2L11, S1PR1, SPATA13, SLC8A1, NEDD4L, RARA, CD9, PLAUR, MELTF, PRKCA, JAG1, KCNMA1, ZFP36L2, DOCK10, HEG1, TIAM1, PRNP, MLF2, APOE, AHR, ADAMTS1, EBF1, IER3, MKI67,
SLC40A1, PDGFB, ADGRG1, NFIX, IGFBP4, PPP1R16B, NFIC, SLC7A5, ANK3, LGALS3, MYOF, KIT, PLXNA2, CREB5, SLC6A6, ZMIZ1, CEBPB, ATP2A3, ADAM19, ZBTB20, TNC, CXCL12, PLK2
